Relations of Homo sapiens RAET1E in curated interaction databases, through Pathway Commons

RAET1E interacts with ALG11 (IntAct/BioGRID) [PMID 28514442, 33961781]; APEX1 (BioGRID) [PMID 28986522]; ARL8B (IntAct/BioGRID) [PMID 28514442]; EPHA7 (IntAct/BioGRID) [PMID 28514442]; FGFR1 (IntAct/BioGRID) [PMID 28514442, 33961781]; FGFR2 (IntAct/BioGRID) [PMID 28514442, 33961781]; GOLIM4 (IntAct/BioGRID) [PMID 28514442, 33961781]; IFNGR1 (IntAct/BioGRID) [PMID 28514442, 33961781]; IGDCC4 (IntAct/BioGRID) [PMID 28514442, 33961781]; KLRK1 (IntAct/HPRD) [PMID 12732206, 18544572, 19436053, 19658097, 28559451]; MFAP3 (IntAct/BioGRID) [PMID 28514442, 33961781]; NCR3LG1 (IntAct/BioGRID) [PMID 28514442, 33961781]; NRN1 (IntAct/BioGRID) [PMID 28514442, 33961781]; PCDH1 (BioGRID) [PMID 33961781]; PODXL2 (IntAct/BioGRID) [PMID 28514442, 33961781]; RAB3B (IntAct/BioGRID) [PMID 28514442, 33961781]; RYK (IntAct/BioGRID) [PMID 28514442, 33961781]; SDK2 (IntAct/BioGRID) [PMID 28514442, 33961781]; TNFSF9 (IntAct/BioGRID) [PMID 28514442, 33961781]; ULBP2 (IntAct/BioGRID) [PMID 28514442, 33961781]; ULBP3 (IntAct/BioGRID) [PMID 28514442, 33961781].